interchromatin granule
Mus musculus, Gene Ontology annotations

A class of nuclear body measuring 20-25 nm in diameter and distributed throughout the interchromatin space, linked together by thin fibrils. They are believed to be storage centers for various snRNAs, snRNPs, serine/arginine-rich proteins and RNA polymerase II. A typical mammalian cell contains 25-50 clusters of interchromatin granules. Interchromatin granule clusters do not contain the heterogeneous nuclear RNA-binding proteins (hnRNPs).

Identifier: GO:0035061
Synonyms: ICG
Parent terms: is a nuclear body
Aspect: cellular component
Evidence codes: IEA electronic annotation; ISO sequence orthology; ISS sequence or structural similarity

Genes annotated directly (5):
- Cpsf6 (cleavage and polyadenylation specific factor 6): located in, ISS; IEA; ISO
- Smc5 (structural maintenance of chromosomes 5): located in, ISS; ISO
- Smc6 (structural maintenance of chromosomes 6): located in, ISS; IEA; ISO
- Srsf2 (serine and arginine-rich splicing factor 2): located in, ISO; IEA
- Tardbp (TAR DNA binding protein): located in, ISO; IEA
